Organism: Mus musculus
Source: Gene Ontology annotations
Aspect: biological process
Evidence codes: IBA biological aspect of ancestor; TAS traceable author statement

Genes annotated directly (3):
- Slc30a10 (solute carrier family 30, member 10): involved in, IBA
- Slc30a3: acts upstream of, TAS PMID:16741752
- Slc30a1: involved in, IBA

GO term: detoxification of zinc ion
Any process that reduces or removes the toxicity of zinc ion. These include transport of zinc away from sensitive areas and to compartments or complexes whose purpose is sequestration of zinc ion.
Identifier: GO:0010312
Parent terms: is a detoxification of inorganic compound; part of stress response to zinc ion
